Organism: Homo sapiens
Source: Rat Genome Database disease ontology annotations
Evidence codes: EXP inferred from experiment; IAGP association of genotype and phenotype

Genes annotated directly (1):
- NF1 (neurofibromin 1): EXP from CTD; IAGP from ClinVar; IAGP from OMIM; 19 more

Disease: spinal neurofibromatosis
A neurofibromatosis 1 characterized by bilateral neurofibromas of all spinal roots.
Identifier: DOID:0070482
Synonyms: familial spinal neurofibromatosis; FNSF; FSNF; SNF; SPINAL NEUROFIBROMAS
Parent terms: is a neurofibromatosis 1
